# HEMATOPOIETIC CELL

Organism: Homo sapiens
Source: Enrichr library TISSUES Curated 2025
Set type: genes or proteins expressed in a tissue or cell type
Resource: https://tissues.jensenlab.org/Search

Genes (1054):
PABPC4, CEBPG, CASP9, RPL12, LY86, SSNA1, GZMK, CSNK1E, ILF3, MTF2, PPP1R11, SLBP, SCAF11, HDAC1, CDK11B, PSD4, RPS9, EXOSC10, PSEN1, BLVRB, RSL1D1, CAVIN2, PCBP2, LILRB5, PARD6A,
UMPS, IFNAR2, CARHSP1, FAT1, TRIM10, FAAP100, SLF2, CHUK, CD9, STAMBP, NME7, CEACAM21, RPS18, BRD2, MYO7A, CCNK, PIK3R5, LOC102723996, PMP22, GNAQ, IL10, LOC124905743, HMGA1, YWHAE, CEP43,
BMF, UGT1A1, TRMO, NT5E, IL12RB2, PPIA, FUT4, UTP18, YWHAZ, CXCL8, ACAP2, FMNL1, HNRNPC, RHCE, TUBGCP5, U2AF2, EDC4, ARG2, TMEM40, CTSE, DYNLL1, APBB1IP, PRPF8, TCFL5, IFNL3,
CEP97, MYH10, PXMP2, OTUD7B, CXCR5, IKBKE, S100A4, SLC7A8, SH3BP1, HLA-DRB3, ADAM17, RPL18, PRSS21, C1QC, RBM17, SYTL1, MAP4K5, RPS7, GRN, GAB3, CD244, WDR1, CHKB, SIRPG, THUMPD1,
MECP2, PYCR2, RIN3, EEF1G, NFATC1, LILRB4, LTC4S, PTPN11, THNSL2, TNFRSF1A, ACTN4, EPB42, NEDD1, PTGES3, MARK3, IL17RA, IMMT, GCH1, LILRB2, MKNK2, AKNA, GLO1, GOLGA3, PCNT, RPS3A,
GNA11, ATP10D, TSPAN7, GZMA, CCM2, SCO2, LRCH3, JUP, TBC1D10C, PF4, GANC, SERPINA2, MTHFD1, MYO18B, PRKAR2A, FHL2, POC1B, DYNC1H1, EIF3E, SORT1, CEP128, VSTM1, SERPINA1, USP14, OAS1,
RPS21, AAK1, SNX20, KRT10, LRRFIP2, FGFBP2, RPL22, CCT5, VDAC1, FLNA, TLR2, RPS5, TRAIP, MYO1F, CHCHD3, MBD1, ARF6, ACHE, SPOUT1, TIA1, G3BP1, PRPS1L1, S1PR5, SSR4, GRB2,
DDX56, ZC3H18, LRIG1, SNRPB2, VIM, S100A9, GARS1, CEP57L1, SELL, SKAP2, TRIM21, MEFV, HSPD1, ENO1, RFXAP, DPP3, ARIH1, NLRC4, CLEC10A, ENO2, BIN1, PSMD12, MKNK1, IFI16, EVL,
LARP4B, NLRP1, HDGF, SCART1, SNAP23, EPOR, CD1E, SH2D1B, YIF1A, LSP1, KIR2DS2, PAFAH1B1, TPD52L2, CCSAP, POU5F1, NOTCH2, CHST15, CD28, RPS27, PLCG2, NFKBIZ, ANK1, AZGP1, STX4, TARBP1,
IRF8, ZBP1, ST3GAL4, POLE, BCLAF1, ITGAE, SLC25A5, FKBP3, CRTAC1, NOMO2, TNFRSF10D, LOC112694756, CEP72, HNRNPA2B1, TCF7, RPS11, YWHAQ, CASP7, POU2AF1, TCF7L2, IL18BP, RACK1, OSGIN1, KCNA3, TIRAP,
NGF, PTPRC, CD164, NR3C2, IL13, BANP, RNF41, EPRS1, CCL4, UBASH3B, TP73, HNRNPD, HNRNPU, ADRA1A, DECR1, SNTB1, MAP2K6, TBC1D31, PRKCSH, RNF6, FASTK, FPR2, IFT81, FOXM1, ATP2B1,
SH2D3C, CNTRL, CAP1, RPS15A, PTK2B, FNBP1, TNFSF11, HNRNPA1, NUMA1, RNPS1, CASP8, PDS5B, REV3L, KTN1, RPL32, SFPQ, WRAP73, ABI1, MED25, ATP5F1B, TRIM26, PTCRA, SDCBP, VPS72, CEP85L,
DIS3, CEP250, RPL11, POC5, CDX2, SNRPD2, SNRPF, DUSP7, APAF1, ARHGAP45, KPNA4, HAUS5, CROCC, CEP70, SLC25A6, DCTN2, PSMD2, DDR1, REV1, RPS3, FANCD2, ETV7, KAT5, HHEX, TUBGCP2,
ZFYVE19, YWHAB, CFLAR, CD47, HP1BP3, THRAP3, S100A8, LANCL1, TESPA1, LDHA, VSIR, DRP2, CASP8AP2, TOMM40, RPS19, IPO5, AZU1, TIMM17B, SLAMF1, LILRB1, CMC4, SIGMAR1, RPL7, CAPZA1, C1S,
NIN, DYNC1LI1, DGLUCY, VNN2, IRF2, PABPC1, HLA-DRB1, RPL9, TM9SF1, RNF166, PRCC, H2AC20, IMPDH2, NFATC3, BDNF, SMC3, CEP135, ALDH1A1, GPSM1, AKAP9, TRPV2, PROC, CCT8, ATP5MK, GON7,
APP, CEACAM1, MAP2K1, PPP1R8, CETN2, ENAH, HERC6, HIRIP3, OFD1, RPS4X, UBA52, CCDC77, FBP1, CEP57, CD93, CEP95, MPHOSPH6, PSAT1, MERTK, RPL5, KCNE1, CSF1, CD40, BAG1, CTSG,
GFUS, ICOSLG, ADAP2, GPR171, CPAP, SF1, MYH9, ATP2B4, GCA, RPL19, GLG1, MAP3K1, MDC1, FCAR, STAP1, CEP192, MUCL3, ACTR1A, KLF6, SRSF9, FOLR3, PTAFR, TNFRSF18, PON1, TCEA1,
TIMM50, ARHGDIB, CEP89, CD59, NSFL1C, RAC2, RPL8, CAPN8, CD58, ACR, MMP8, SERBP1, RPS14, LILRA2, PKM, CCL23, PCSK5, NXF1, HNRNPF, CEP152, PRKAR1A, TRIM39, MKKS, RPS8, RET,
FUT5, MAPK14, ZNF395, NFKBIL1, RPL3, ADD1, RSL24D1, ATP6V1A, DDX5, CTR9, KRT9, CCNY, MAPRE2, AIF1, HBB, TNXB, ESM1, PLEK, RPL4, PPP1R9B, RELB, U2AF1, GP6, VPS45, PGK1,
SRRM1, CXCL1, IFNA21, IFNA1, XRCC6, PRDX1, CCL3, CYSLTR1, CARD19, MRPS18B, SIRPA, KRT19, CHEK2, CLSTN1, NR1D2, STRIP1, MPIG6B, RPS2, CCR1, TLX1, FASN, LTB, MT1H, SAMHD1, SP3,
CCT4, ZNF213, HSPH1, SELPLG, KMT2B, PRTN3, SH2D2A, CASP6, DYNC1I2, VPS9D1, CD8B, PCM1, PPP2R3C, PPP1R12A, PIP4K2A, CEP290, AGO3, LCK, KIR2DL3, HSP90AB1, GART, ACTR3, ELP2, GNL1, TCHP,
DHX9, ACIN1, SKP1, EEF2, PDGFRA, TAPBP, NFKBID, ZFP91, SLURP1, SAFB2, CASP4, LMNB2, MS4A3, CD300LD, POTEF, RBM14-RBM4, BPI, TANK, ITPR1, ODF2, DMTN, CYB5R3, CD99L2, THOC1, PRPS2,
CCNG2, SLC2A6, PDE4A, CCHCR1, HMGN1, MACROD1, PRDX5, ITGA6, E2F3, IL1B, LITAF, MATR3, ARHGDIA, SMAD6, GMPR2, RPL29, SLC7A5, FLT3, HAUS4, TSC1, TPI1, ELAVL1, PRRC2A, GSC, PFKP,
EIF5B, SBF1, LCN2, IL13RA1, MS4A1, DOK4, IL23R, MYL6, WIPF1, SRP19, ELANE, CD226, EGR3, SH3KBP1, RC3H2, NFATC4, FN1, CXCL9, CSE1L, ARHGEF39, CLASP2, MSX1, MAPRE1, ZAP70, TUBGCP3,
RPL31, CCT3, CORO1A, AHCTF1, ITGB7, VIPR2, CLEC2D, CKAP5, CEP120, PILRB, PCBP1, CASP3, CD27, EPB41L2, RASGRP4, CETN3, ANXA6, ANKRD26, LMO7, NPM1, SLC35A2, VPS13B, TRAF3, APOBEC1, NLRP12,
SNRNP200, CCDC86, HAUS2, H2BC21, MYOC, FYN, GP1BB, HNRNPK, DUT, OAS3, MPO, KLKB1, TOX4, HAUS3, ALMS1, RFX5, ERN1, CD33, TLR1, CASP10, NCOA6, MAP3K8, RPS6KA3, TRIM40, ATP6V1G2,
ANXA2, TFE3, EIF3L, CRACR2B, KLF11, TUBG1, FCGR2B, SOX6, CEP63, KDM2A, KRT2, CXCR4, TPP2, TOP2B, CCL5, HNRNPAB, EIF4A1, PCMT1, SOS1, RPRD2, AGTR1, IFNW1, CEP41, EDRF1, HDAC3,
APEX1, STOM, SLC25A3, XPR1, PTPN6, AHNAK, IWS1, LY6E, TMSB4X, NDFIP2, CCL17, CLEC17A, STK10, CXCR3, CCP110, MYO9B, RYR3, RANBP1, PSMA7, KRT14, IL17F, SMAP2, NAIP, PTPN2, GPX3,
H4C15, HNRNPA3, TCAIM, RPL18A, HSP90AA1, SULT1A4, CLIP1, HSBP1, CRLF2, PARVB, TLR4, IDS, SIGLEC1, RCC2, SNRNP27, MAP3K2, DAXX, S100A12, IFNA13, ADD2, CCDC22, DOCK2, ALDH6A1, CXCL11, CCL3L1,
ANP32B, PSMC2, LPAR3, ATP1A2, TUBA4A, SIRPB1, TYR, MEN1, RPLP2, PPIG, FASLG, BHLHE40, RAPH1, RPL27, NUCKS1, UBR1, DNAJA1, PDHA1, RPL14, CYP4F3, FLVCR1, OASL, PLBD1, MTNR1A, PLCG1,
DAZAP1, RASGRP1, HR, NRTN, PUDP, TMPO, DCSTAMP, GATA1, PEAK3, LILRA1, CDC42, PSMA3, HSPA4, ATP5F1A, PEX19, CRNKL1, MCM6, LMNB1, RPS12, MAP3K11, TREM1, MOGAT2, PARG, CD2BP2, NLK,
IGF2R, WAS, RPS25, TSC22D3, DAZAP2, RIN2, IFNL2, GATA3, CHAF1B, PAICS, SF3B2, ADRB2, KIF20B, SMARCC2, EGFL7, CALM3, FAF2, TUBB4B, C1QA, TPMT, FANCA, MPHOSPH9, SIPA1, MED15, CALM2,
HSPA9, SAXO6, SPICE1, CD5, CXCL3, CCR3, HMGN2, BTN3A3, NIBAN1, XPNPEP1, PLSCR1, FOLR2, LILRA6, IL37, P2RX5, CD82, ACTG1, GZMB, EEF1D, LPAR6, CTDSP2, CDK5RAP2, GAPDH, KIF4A, HYLS1,
QRICH2, TOR2A, CTLA4, TUBGCP6, IL33R, RAN, CSNK1D, CST3, KRT1, TNFRSF17, MAP2K3, KRT5, ITGB2, CD99, CALM1, RALY, LSM14A, BAG6, RAVER1, HUS1, PHB2, P2RY2, CEP78, FXYD5, PSIP1,
PPIL2, CDK1, RPL10A, SULT1A3, SLAMF8, MCM7, RUBCNL, CD300E, QARS1, RALGPS2, CCRL2, CEP76, TNFSF13B, NUP62, NTF3, NHERF1, EPB41, PTPN7, MGRN1, VPS13A, ZSCAN29, DGKA, TRA2B, ZNF43, LGALS1,
RPL27A, BRD8, SAP25, PRDX2, CXCL5, MMP9, TINAGL1, ABCB9, IRAK3, HRH4, COG4, MPHOSPH8, RPL7A, CXCL13, MTREX, AXIN2, PLEC, OXA1L, PLK1, RUNX1, N4BP2, PPBP, DCTN1, ALDH18A1, STAMBPL1,
SLC49A3, FAM161A, RFXANK, STIM1, BRD7, RO60, ALDH5A1, FLNB, CCT2, PTK2, HSPA8, FGD2, TNIP3, SIGLEC8, CD44, YWHAG, NFAM1, DDX3X, CCL24, DDX1, TRIM28, RPL6, NRM, UBE2D2, ASCC3,
KIR3DL2, SCARF1, PIGT, PFN1, RUVBL1, HCAR3, FIP1L1, CCNO, COMMD3-BMI1, ABCB10, CLASP1, RPL15, CEP350, RIPOR2, COX6B1, DNAJC5, RTTN, DCTN5, PGRMC1, RTCB, PITRM1, PTPRCAP, KIR3DL1, POLR1A, THEMIS2,
SEMA4D, DARS1, MARS1, TNIP1, RPS15, NOD2, DLGAP5, DSCAM, FPGS, GTF2H4, GRM3, COG3, RPL30, ERAP1, MRPL13, HPGDS, AP1M1, TSC2, NELFE, TFAM, RBM25, CYB5A, PIK3C2B, NEK2, GLYAT,
ATXN7, CLEC7A, BIN2, TCP1, NAP1L1, CCT7, RPL38, NFIL3, FKBP4, RPL36, RAB3D, JPT1, IL9, KIF2C, ANO10, TUBB4A, ZNF785, URB1, EIF4A3, HGD, CLTC, GSTM4, CEP131, PIBF1, RPSA,
TRDMT1, CST5, LPA, SEC63, DNAJC17, DNAJC3, PLXDC2, M6PR, RPS24, PNN, EEF1B2, POC1A, SERPINB2, ALOX15, RIPK3, FARSA, NAT8, RCSD1, CCKAR, NCR2, DOCK7, TXN2, EPN1, IL1R1, SF3A1,
HNRNPM, PSMD13, USP4, TUFM, SNRPD3, NDUFA2, RPS16, PRORP, IL27RA, TLR5, ZFPM1, STAM, VCPKMT, SLC38A3, GSR, MATK, TLE5, KBTBD8, DHX15, HDGFL3, BCL2A1, KANSL1, BLTP1, NFKBIA, ASNS,
PIP4P1, PHGDH, GTF2H2, RNF19B
